Sphingosine-1-phosphate receptor 3 (S1PR3)
Therapeutic Target Database, patented-recorded target

Gene: S1PR3
Synonyms: Sphingosine 1-phosphate receptor Edg-3; S1PR3; S1P3; S1P receptor Edg-3; S1P receptor 3; Endothelial differentiation G-protein coupled receptor 3
Class: GPCR rhodopsin
Function: Receptor for the lysosphingolipid sphingosine 1- phosphate (S1P). S1P is a bioactive lysophospholipid that elicits diverse physiological effect on most types of cells and tissues. When expressed in rat HTC4 hepatoma cells, is capable of mediating S1P-induced cell proliferation and suppression of apoptosis.

Drugs by highest clinical status
Patented: US9522888, 575 (inhibitor); US9617250, Example 1 Example 204 of D1 (inhibitor); YYDJCLCSBYCSCO-UHFFFAOYSA-N (inhibitor); US9216972, 61 (inhibitor); US9670220, 77 (inhibitor); US10179791, Compound 296 (inhibitor); JCXGHZCWAHCYGY-UHFFFAOYSA-N (inhibitor); US9216972, 67 (inhibitor); US10166249, Example 695 (inhibitor); US9181182, 40 (inhibitor); US9187437, 8 (inhibitor); US8524917, 12 (inhibitor); US9522888, 412 (inhibitor); BDBM50080563 (inhibitor); US8563594, 152 (inhibitor); BDBM50080570 (inhibitor); MHHFJYABEVJNEG-UHFFFAOYSA-N (inhibitor); US9522888, 695 (inhibitor); US8524917, 11 (inhibitor); ZNFTXQFGUIKQQE-UHFFFAOYSA-N (inhibitor); US10179791, Compound 171 (inhibitor); US9181182, 34 (inhibitor); US10179791, Compound 176 (inhibitor); US9522888, 618 (inhibitor); US9187437, 38 (inhibitor); US9670220, 33 (inhibitor); BDBM50080559 (inhibitor); US8524917, 60 (inhibitor); US9187437, 24 (inhibitor); US8524917, 10 (inhibitor); US9216972, 132 (inhibitor); US9181182, 47 (inhibitor); US9707205, 40 (inhibitor); US9216972, 94 (inhibitor); US9670220, 76 (inhibitor)
Preclinical: EDD7H9
Investigative: VPC23019 (antagonist); VPC44116 (antagonist); VPC12249 (agonist); AFD(R) (agonist); FTY720-phosphate (agonist); VPC03090-P (antagonist); AUY954 (agonist)
